Organism: Homo sapiens
Source: GenCC gene-disease validity submissions

Genes (1):
- HPS1 (HPS1 biogenesis of lysosomal organelles complex 3 subunit 1): definitive (autosomal recessive, ClinGen) PMID:8896559 PMID:9256466; strong (autosomal recessive, Labcorp Genetics (formerly Invitae)) PMID:9497254 PMID:12442288; definitive (autosomal recessive, G2P) PMID:8274781 PMID:8896559; strong (autosomal recessive, PanelApp Australia) PMID:9497254; 1 more

Disease: Hermansky-Pudlak syndrome 1
Identifier: MONDO:0008748
